Organism: Homo sapiens
Source: Harmonizome dataset GWASdb SNP-Phenotype Associations
Set type: phenotype
Association: gene-phenotype associations by manual GWAS curation
Measurement: genetic association by data aggregation from genome-wide association and other genetic association studies

Genes (486):
ALDH2, PLCE1, ADH1B, NBAS, HECTD4, PDE3A, IFNLR1, CACNA2D3, PCDH9, LPP, RARS1, CALCR, MALRD1, SLC51A, LILRB4, ARHGAP35, CLPB, DTNB, ZFAND4, CNTNAP2, PDE1A, SMAD6, AKAP13, ZC3HAV1, APP,
PTPRJ, KLHL32, TRAPPC9, CPS1, TRMT2A, IL7R, HSP90AA6P, GALNT10, PALS1, FRMD5, LOC339975, SPINT1, METTL2A, SUPT3H, GPR149, CHN2, BSG, DERA, EGFR, AIG1, MAGI1, SHLD1, MAP2, RYR2, ARFGEF1,
GALNT1, MDGA2, SPMIP2, SLC26A3, MCTP1, CADM1, PLK3, RNF144B, DNAH6, CASZ1, ITPR1, GARIN2, CDK8, UBASH3B, ABCC6, PXDNL, ELMO1, CHD9, ANKFN1, CHST11, BMPR1B, ADAMTSL3, ZNF385D, CYP2C8, ERBB4,
TPK1, NRXN3, SMAD3, MAP4K4, USH2A, SUSD5, SLC6A3, COL25A1, PRICKLE1, CDH13, NOL8, KIAA1671, CELSR1, USP45, CAPSL, PAX2, P3H2, DSE, CSMD1, SLX9, TOGARAM1, ALPK3, KCNJ3, DEUP1, RPS6KA2,
LPA, NRG3, AOX2P, PTPRD, LHPP, FGF12, SDHAF3, GRIN2B, VIT, RHD, CLCN6, ITGAM, KCNIP1, SECTM1, TMEM248, ZBTB7C, CHEK2, MYLK, SCFD2, ZNF652, CENPP, ZNF407, EIF2B3, KCNQ1, FMN2,
FRMD4A, ARMC8, LINC00540, DCLK1, MEMO1, SOX5, AGBL1, SPAG16, RBFOX1, ADGRA3, CLSTN2, EIF2S1, TAFA5, PELI2, CCSER1, CAMTA1, CACNA1C, CFAP43, NEGR1, DENND4B, PTPRS, PTPRK, PTCH2, TFEC, ASS1,
ESRRG, COL13A1, FBLN1, C6orf89, EIF3E, NGEF, SRD5A3, LDB2, SEZ6L, RUNX1, TMEM87A, TSPAN15, BRD1, HDAC4, PTPRM, TNIK, NMRAL2P, MICAL3, SLC8A1, TBC1D22A, MTUS2, AP1S3, CLASP2, ARHGEF3, DOP1A,
GBA3, MLPH, KIAA1217, LIMCH1, KIF13B, MACROD1, PRR16, OSBPL5, RERG, GATAD2B, MIS18BP1, ZFPM2, RGS7, ECM2, SLC39A1, PLPP3, LNX1, CADM2, UMODL1, PCDH15, AKNAD1, GARIN1B, SERPINB11, LOC339862, ABCC11,
SORCS1, HS3ST4, SCHIP1, NAV2, PRKCB, WDR72, PRKG1, DMPK, PLD5, ANKS1B, WHRN, MRPL47, LUZP2, ELOVL6, LOC728755, ASPA, ASTN2, GLIS3, IQCJ, NTM, ATP6V1E1, SBF2, KCNB1, LAMA2, MAD1L1,
TMEM132D, UBE2W, SMAD7, ST8SIA6, SEMA5A, SLC24A3, ACAD10, TMEM183A, SPIDR, SCLT1, SEZ6, CDH4, GALNT13, MYO3B, GRM7, ERN2, LINC00687, FAT4, RANBP1, RAD21, SCUBE1, FRMD6, DAB1, SGK1, IRAK3,
GALNTL6, LINC00578, ATXN1, LYN, MICOS10-NBL1, ITGB2, RELN, KIF16B, OSBPL1A, NKAIN3, ABCC5, FAM111B, SAMD3, MACROD2, CFAP61, TMEM165, NXPH1, CCDC174, SNAP25, PDZRN3, TOX, PARD3B, ARHGAP15, FAM163A, CFAP299,
SPTBN1, SEMA3E, THADA, TRMT9B, SGCD, SLIT1, CD38, CTIF, NUP160, FGF6, CLIC5, LRP5L, DCAF4, PADI3, SRGAP1, LINC01621, ENTREP2, PELP1, CNTN5, SCN3A, CSPP1, CLOCK, ERC2, SNCA, MAN2B2,
SLC9A9, KMO, HEATR3, SLC52A3, PDCL2, CHD2, PDE4D, IKBIP, APAF1, ABCA8, ZFYVE1, SLC2A5, TCF3, CPM, CACHD1, NBEA, RBFOX3, RGS5, BARX1, CRTC1, PLOD3, XBP1, CHRM2, ADH4, ST6GAL1,
FCRL6, PTPDC1, SYK, TRAFD1, BRAP, CCDC63, SMG6, PTPN2, SLC22A17, WWOX, ITPR2, KHDRBS2, PES1, NANP, HECW1, KCNQ2, CSNK1A1, SLC2A9, NOC3L, SLC39A6, SEMA5B, OCA2, TMC1, MTAP, PEBP4,
CDH17, FKBP1A, MCC, KANK1, CLN3, SREBF2, DGKH, TFDP1, IKZF3, ALDH1A2, MUC1, TSPAN11, ZFAND5, SGF29, TEX41, FAM167A, ST6GAL2, CUBN, IL18R1, JAZF1, AMPH, TBL2, TRPC4, ABCC8, AGBL4,
DIP2B, SULT1A1, ADH1C, ATF1, POSTN, USP18, DOCK9, JAZF1-AS1, AXDND1, HLA-DPA1, ATXN2L, LGR4, SPNS1, LOC646762, ADH1A, THOC5, CLYBL, HLA-DQA1, IL1RAP, SPARCL1, BCAT1, ARHGEF10L, HCG18, DOCK2, ABHD6,
ECPAS, GRID1, OSMR, GNAI2, BPTF, SND1, FRMD3, ADH6, CCDC117, GRIK2, TSC22D2, BDNF-AS, FADS1, PCDH7, MTMR3, MTHFR, ADARB2, PPP4R1L, ETV6, MFHAS1, ANKRD17, NFIB, ACOXL, GSDME, CNMD,
PPIH, TRAM2, TMCC1, ZNF395, JAG1, CCDC3, EPHB1, KDM1A, DCC, HTR4, MGAT5B, SIM1, OSBPL10, NELL1, NFATC2, OTX2-AS1, FHIT, SASH1, SNTB1, DSG3, PREX2, GALNT5, MMP2, OPCML, ELP2,
SAMD4A, TAF3, AQR, ATRNL1, FGF14, CNTN4, ZBTB46, POLE, STRN4, TPTE2, EIF3L, ITSN1, FLJ45872, HS6ST3, UBE2E2, SLC36A4, USP47, BCR, AOX1, LOC643406, SORCS3, PCSK5, RASGRP3, GRIK4, GPC5,
ASIC2, CAMK4, PTPRG, TCF7L2, CRYL1, FTO, NPAS3, RPTOR, DOCK1, MIR99AHG, TSPEAR

Gene set: neoplasm of head and neck
Link: http://jjwanglab.org/gwasdb/gwasdb2/gwasdb2/go_trait/HP:0012288
